Organism: Homo sapiens
Source: Enrichr library Rummagene transcription factors
Set type: gene sets mined from supplementary tables of open-access papers
Resource: https://rummagene.com/

Genes (107):
- TENT5A (terminal nucleotidyltransferase 5A)
- IFNA10 (interferon alpha 10)
- B3GNT5 (UDP-GlcNAc:betaGal beta-1,3-N-acetylglucosaminyltransferase 5)
- CEBPB (CCAAT enhancer binding protein beta)
- UBA7 (ubiquitin like modifier activating enzyme 7)
- IFNA8 (interferon alpha 8)
- MFSD2A (MFSD2 lysolipid transporter A, lysophospholipid)
- PANX1 (pannexin 1)
- IL23A (interleukin 23 subunit alpha)
- IFNA14 (interferon alpha 14)
- SKIL (SKI like proto-oncogene)
- TNFAIP2 (TNF alpha induced protein 2)
- IL10RA (interleukin 10 receptor subunit alpha)
- NFKBID (NFKB inhibitor delta)
- TIMD4 (T cell immunoglobulin and mucin domain containing 4)
- BCL3 (BCL3 transcription coactivator)
- PLAUR (plasminogen activator, urokinase receptor)
- TNFSF13B (TNF superfamily member 13b)
- CSF2 (colony stimulating factor 2)
- PLAGL2 (PLAG1 like zinc finger 2)
- CCRL2 (C-C motif chemokine receptor like 2)
- CXCL3 (C-X-C motif chemokine ligand 3)
- ZC3H12A (zinc finger CCCH-type containing 12A)
- ZFP36L2 (ZFP36 like 2 zinc finger CCCH-type)
- IFNA17 (interferon alpha 17)
- IFNA21 (interferon alpha 21)
- SERPINB7 (serpin family B member 7)
- CXCL11 (C-X-C motif chemokine ligand 11)
- SLC25A19 (solute carrier family 25 member 19)
- IFNA4 (interferon alpha 4)
- HILPDA (hypoxia inducible lipid droplet associated)
- RHEBL1 (RHEB like 1)
- CSF3 (colony stimulating factor 3)
- KLHL25 (kelch like family member 25)
- G0S2 (G0/G1 switch 2)
- CXCL2 (C-X-C motif chemokine ligand 2)
- SOX4 (SRY-box transcription factor 4)
- GPR65 (G protein-coupled receptor 65)
- SLC11A2 (solute carrier family 11 member 2)
- IFNB1 (interferon beta 1)
- CDK5R1 (cyclin dependent kinase 5 regulatory subunit 1)
- ZCWPW1 (zinc finger CW-type and PWWP domain containing 1)
- CXCL1 (C-X-C motif chemokine ligand 1)
- IL12B (interleukin 12B)
- DUSP2 (dual specificity phosphatase 2)
- SOCS1 (suppressor of cytokine signaling 1)
- GPR84 (G protein-coupled receptor 84)
- IER3 (immediate early response 3)
- GDF15 (growth differentiation factor 15)
- GPR132 (G protein-coupled receptor 132)
- EBI3 (Epstein-Barr virus induced 3)
- FKBP14 (FKBP prolyl isomerase 14)
- NOS2 (nitric oxide synthase 2)
- BHLHE40 (basic helix-loop-helix family member e40)
- CFAP74 (cilia and flagella associated protein 74)
- PTAFR (platelet activating factor receptor)
- RNF152 (ring finger protein 152)
- FOSL2 (FOS like 2, AP-1 transcription factor subunit)
- LPAR6 (lysophosphatidic acid receptor 6)
- RHPN2P1 (rhophilin Rho GTPase binding protein 2 pseudogene 1)
- MACIR (macrophage immunometabolism regulator)
- MEPCE (methylphosphate capping enzyme)
- NFKBIZ (NFKB inhibitor zeta)
- CXCL10 (C-X-C motif chemokine ligand 10)
- PIM2 (Pim-2 proto-oncogene, serine/threonine kinase)
- KLF3 (KLF transcription factor 3)
- STN1 (STN1 subunit of CST complex)
- ZFP90 (ZFP90 zinc finger protein)
- CDHR4 (cadherin related family member 4)
- IFNA2 (interferon alpha 2)
- IL1A (interleukin 1 alpha)
- KDM6B (lysine demethylase 6B)
- PPP1R15A (protein phosphatase 1 regulatory subunit 15A)
- MAP3K8 (mitogen-activated protein kinase kinase kinase 8)
- CH25H (cholesterol 25-hydroxylase)
- IFNA13 (interferon alpha 13)
- CDC42EP2 (CDC42 effector protein 2)
- NFKBIE (NFKB inhibitor epsilon)
- HR (HR lysine demethylase and nuclear receptor corepressor)
- PORCN (porcupine O-acyltransferase)
- NFKBIA (NFKB inhibitor alpha)
- RASSF2 (Ras association domain family member 2)
- TICAM1 (TIR domain containing adaptor molecule 1)
- AMOT (angiomotin)
- TNFSF10 (TNF superfamily member 10)
- LIF (LIF interleukin 6 family cytokine)
- PIM1 (Pim-1 proto-oncogene, serine/threonine kinase)
- SLC16A6 (solute carrier family 16 member 6)
- RHPN2 (rhophilin Rho GTPase binding protein 2)
- AMOTL2 (angiomotin like 2)
- PLK3 (polo like kinase 3)
- IFNA6 (interferon alpha 6)
- IFNA1 (interferon alpha 1)
- IFNA5 (interferon alpha 5)
- PDCD1LG2 (programmed cell death 1 ligand 2)
- PALMD (palmdelphin)
- TMEM88 (transmembrane protein 88)
- DYRK3 (dual specificity tyrosine phosphorylation regulated kinase 3)
- VEGFA (vascular endothelial growth factor A)
- RNASEL (ribonuclease L)
- IFNA7 (interferon alpha 7)
- IFNA16 (interferon alpha 16)
- DUSP1 (dual specificity phosphatase 1)
- CACNA1A (calcium voltage-gated channel subunit alpha1 A)
- MTURN (maturin, neural progenitor differentiation regulator homolog)
- BATF3 (basic leucine zipper ATF-like transcription factor 3)
- CEBPE (CCAAT enhancer binding protein epsilon)

Gene list: PMC7468443-Data Sheet 5.xlsx-PolyIC 2H Over LPS 2h-Unnamed 7 IRF6
Study: PMC7468443
